Gene set: GB-1
Species: Homo sapiens
Database: Enrichr library DepMap WG CRISPR Screens Sanger CellLines 2019
Set type: genes whose CRISPR knockout reduces the fitness of a cancer cell line
Resource: https://depmap.org/

Genes (310):
PPP2R3C, RUMY4, CENPT, ELP2, JTB, CCNB1, ATP5MGL, PNISR, FAM168A, AP3S1, EIF4E2, DAP, MAP2K4, APOOL, RWDD4, TIMM29, TEX19, NT5C3A, DEPDC1, HIGD2A, ZMAT2, IFT88, CIMIP1, BNIP3, PSMC5,
DNM1L, HEPN1, POLR1D, RBM28, PSMG2, CCNYL1, HNRNPA2B1, LCA5L, ITGA1, UBIAD1, PRKRIP1, RCN2, TYK2, ZNF428, UTP23, KRTAP5-8, NSMCE2, GABARAP, MT1F, CUL1, ZC3H18, ZNF587, KLF16, PAPPA, CCDC140,
ACTR1A, YWHAZ, DENND1C, GPX4, SUB1, H2AC7, ANKRD34B, POLR1G, MED29, CENATAC, VNN2, ZNF593, RAD52, MT1B, SUCLA2, OLA1, MYH9, DYNC1LI1, SNTA1, HBS1L, UBE2D2, SLC4A7, TUBG2, EEF1G, ITGAV,
FIS1, TSEN54, TOMM20, GTF3C3, URM1, CCDC174, CCDC90B, ACTR8, CAND1, PPP1CA, PPP1R1A, SEC62, CEP70, TRAIP, HIKESHI, MRPL10, CYTH1, INTS5, FAM91A1, CCDC86, AMY1B, GMNN, SOCS5, NDUFS5, UBE2S,
NSMCE1, DELEC1, GYPE, SRPRB, NSMCE3, KISS1, IDI1, CTAG1B, TAS2R39, NFYB, BIRC2, LGALS9C, HUWE1, LYRM2, C1D, NDE1, TAX1BP1, TTC19, MLST8, MCTS1, PRCC, NACA, NARS2, POU2F1, C6orf89,
PGK1, ZNF431, RTTN, GTF3C4, CDCA5, SCGB1C1, RCOR1, MTRF1L, NOLC1, MAJIN, SSX5, ATP5MJ, REM1, GAR1, EBPL, PHGR1, CTAGE1, NHLRC2, RANBP2, ARFRP1, NCKAP5L, LMOD3, CASP3, SAT2, RBM7,
POLR1E, VRK1, LLPH, COIL, ARHGAP29, WDR46, BORA, TUBE1, COX19, ZNF385A, FLVCR2, SRP72, NSFL1C, BARD1, EXOG, DEFB103A, HMGN4, BOLA3, UBE2N, TEAD1, TRMT11, NUCKS1, TAS2R10, ZNF425, CCDC12,
ANGPT1, UBA3, RAB18, FOXM1, SHQ1, PGAM1, PDCD5, PTBP1, SASS6, AZGP1, SOX2, EIF4B, TTF1, KIAA1143, ZNF98, ARHGAP35, VCF2, MIX23, PTMS, SAMD9L, CROCC, VBP1, C19orf53, PA2G4, CYP3A43,
TFB2M, ARL1, STXBP3, DCP2, DDX51, CENPO, SMS, MAP3K4, BPTF, MRPS5, FECH, NUMA1, SEPHS2, ALG13, PRB1, H2BC5, NDC1, GPALPP1, YWHAE, ARPC5, A1CF, DNMT1, SCG5, NAE1, ANKRD23,
UQCRH, UGT1A5, DHPS, NCK1, SLC25A5, CAB39, HYOU1, ORC3, RFC1, ARPC3, IL2RA, FAR2, FAM133A, ATF4, AQP7, IQCB1, UROD, SUGT1, SLITRK2, NUP35, CEND1, FCER1A, ATP5F1C, CTU2, ISY1-RAB43,
SLC25A40, RNF41, UFC1, DNAAF10, MATR3, EXOSC1, H2AC12, GTF3C5, VCL, ZNF486, CD3D, PELO, RGS13, PFDN1, NFE2L3, TBCE, LPGAT1, KRTAP12-4, ANGPTL5, CEP44, UFM1, ZFP69, TFDP1, WBP1, HNRNPA3,
KRTAP19-6, ZNF212, BTBD7, EIF1AY, ACTB, BUD13, PNRC2, CIAO2A, KRTAP4-8, RNF4, NDUFAF1, TMEM242, CEP192, FTH1, UQCR11, CMC1, LCE2B, PAF1, TXNRD1, EEF2KMT, RANBP1, CEP295, NOC4L, CSTA, SUMO2,
MIS18BP1, LZIC, ZMYM1, PTCH1, DEFB129, PPP2CA, POU5F1, MAP1LC3B, SNX6, GABPB1
